Phenotype: normal cellular FPP level
Species: Schizosaccharomyces pombe
Database: PomBase single-locus phenotype annotations
Description: A cell phenotype observed in the vegetative growth phase of the life cycle in which the amount of all-trans-farnesyl diphosphate (FPP) measured in a cell is normal (i.e. indistinguishable from wild type).
Identifier: FYPO:0002315
Synonyms: normal cellular 2-trans,6-trans-farnesyl diphosphate level; normal cellular FPP level during vegetative growth
Parent terms: is a normal level of substance in cell during vegetative growth

Genes whose perturbation gives this phenotype (1):
- spo9 (ER farnesyl pyrophosphate synthetase Erg20): spo9delta (deletion, Substance quantification) PMID:23145048
